# glycogen metabolic pathway

Organism: Rattus norvegicus
Source: Rat Genome Database Pathway Ontology annotations
Evidence codes: IDA direct assay

Those metabolic reactions involved in the synthesis, utilization and/or degradation of glycogen, a highly branched polysaccharide that constitutes the major form of glucose storage in the cell.

Genes annotated directly (4):
- Gckr (glucokinase regulator): IDA PMID:14627435
- Pygl (glycogen phosphorylase L): IDA PMID:15138155
- Gys2 (glycogen synthase 2): IDA PMID:15138155
- Gck (glucokinase): IDA PMID:14627435; IDA PMID:15138155

Further genes annotated to more specific terms (27):
- Phkb (phosphorylase kinase regulatory subunit beta)
- Phkg1 (phosphorylase kinase catalytic subunit gamma 1)
- Gsk3a (glycogen synthase kinase 3 alpha)
- Ppp1ca (protein phosphatase 1 catalytic subunit alpha)
- Gsk3b (glycogen synthase kinase 3 beta)
- Calm3 (calmodulin 3)
- Pygb (glycogen phosphorylase B)
- Phka1 (phosphorylase kinase regulatory subunit alpha 1)
- Ppp1r3d (protein phosphatase 1, regulatory subunit 3D)
- Pgm2 (phosphoglucomutase 2)
- Pgm3 (phosphoglucomutase 3)
- Pygm (glycogen phosphorylase, muscle associated)
- Pgm1 (phosphoglucomutase 1)
- Ppp1r3c (protein phosphatase 1, regulatory subunit 3C)
- Gbe1 (1,4-alpha-glucan branching enzyme 1)
- Phkg2 (phosphorylase kinase catalytic subunit gamma 2)
- Calm1 (calmodulin 1)
- Agl (amylo-alpha-1,6-glucosidase and 4-alpha-glucanotransferase)
- Ppp1cb (protein phosphatase 1 catalytic subunit beta)
- Ppp1r3a (protein phosphatase 1, regulatory subunit 3A)
- Gys1 (glycogen synthase 1)
- Gyg1 (glycogenin 1)
- Phka2 (phosphorylase kinase regulatory subunit alpha 2)
- Ppp1r3e (protein phosphatase 1, regulatory subunit 3E)
- Calm2 (calmodulin 2)
- Ppp1cc (protein phosphatase 1 catalytic subunit gamma)
- Ppp1r3b (protein phosphatase 1, regulatory subunit 3B)

Identifier: PW:0000533
Parent terms: is a carbohydrate metabolic pathway
Child terms with annotated genes: glycogen biosynthetic pathway (18); glycogen degradation pathway (23)
